PMC5968398-Table 2.docx-2-ZEB1 ZEB1
Homo sapiens, Enrichr library Rummagene transcription factors

Study: PMC5968398
Set type: gene sets mined from supplementary tables of open-access papers
Resource: https://rummagene.com/

Genes (10):
- CCR9 (C-C motif chemokine receptor 9)
- IDO2 (indoleamine 2,3-dioxygenase 2)
- IFI44L (interferon induced protein 44 like)
- IRF9 (interferon regulatory factor 9)
- ISG15 (ISG15 ubiquitin like modifier)
- MAVS (mitochondrial antiviral signaling protein)
- OAS1 (2'-5'-oligoadenylate synthetase 1)
- SAMHD1 (SAM and HD domain containing deoxynucleoside triphosphate triphosphohydrolase 1)
- STING1 (stimulator of interferon response cGAMP interactor 1)
- TREX1 (three prime repair exonuclease 1)
